GO term: alpha-N-acetylgalactosaminidase activity
Species: Homo sapiens
Database: Gene Ontology annotations
Description: Catalysis of the hydrolysis of terminal non-reducing N-acetyl-D-galactosamine residues in N-acetyl-alpha-D-galactosaminides.
Identifier: GO:0008456
Parent terms: is a hexosaminidase activity
Aspect: molecular function
Evidence codes: IDA direct assay; IEA electronic annotation; TAS traceable author statement

Genes annotated directly (1):
- NAGA (alpha-N-acetylgalactosaminidase): enables, IDA PMID:19683538; TAS PMID:2174888; IEA
